Disease: nonautoimmune hyperthyroidism
Species: Rattus norvegicus
Database: Rat Genome Database disease ontology annotations
Description: A hyperthyroidism that is characterized by passive transfer of maternal autoantibodies and that has material basis in heterozygous mutation in the thyroid-stimulating hormone receptor gene (TSHR) on chromosome 14q31.
Identifier: DOID:0081101
Synonyms: nonautoimmune hyperthyroidism, autosomal dominant; nonautoimmune hyperthyroidism, congenital; Toxic Thyroid Hyperplasia, Autosomal Dominant
Parent terms: is a autosomal dominant disease; is a hyperthyroidism
Evidence codes: ISO sequence orthology

Genes annotated directly (1):
- Tshr (thyroid stimulating hormone receptor): ISO from CTD; ISO from OMIM; ISO from ClinVar PMID:10037069; 1 more
